Organism: Rattus norvegicus
Source: Rat Genome Database Pathway Ontology annotations
Evidence codes: IDA direct assay

Genes annotated directly (2):
- Ache (acetylcholinesterase): IDA PMID:126256; IDA PMID:334962; IDA PMID:4008917; 1 more
- Chat (choline O-acetyltransferase): IDA PMID:126256; IDA PMID:334962; IDA PMID:4008917; 1 more

Pathway: acetylcholine metabolic pathway
Those metabolic reactions involved in the synthesis, utilization and/or degradation of acetylcholine - an ester of choline and acetic acid that acts as a neurotransmitter in both the peripheral nervous system and the central nervous system.
Identifier: PW:0000408
Parent terms: is a choline metabolic pathway; is a amine neurotransmitter metabolic pathway
